Disease: periventricular nodular heterotopia 7
Species: Homo sapiens
Database: Alliance of Genome Resources disease annotations
Description: A periventricular nodular heterotopia characterized by abnormal neuronal migration during brain development resulting in delayed psychomotor development and intellectual disability; some patients develop seizures that has material basis in heterozygous mutation in the NEDD4L gene on chromosome 18q21.
Identifier: DOID:0061270
Synonyms: NEDD4L-RELATED CONDITION; periventricular nodular heterotopia with syndactyly, cleft palate and developmental delay; PVNH7
Parent terms: is a periventricular nodular heterotopia; is a autosomal dominant disease; is a syndactyly; is a cleft palate; is a Developmental Disabilities
Evidence codes: IAGP association of genotype and phenotype

Associated genes (1):
- NEDD4L (NEDD4 like E3 ubiquitin protein ligase): implicated, IAGP
